Neural Crest Differentiation
Mus musculus, miEAA, miRPathDB WikiPathways mature

microRNAs (14):
- mmu-miR-124-5p
- mmu-miR-133a-5p
- mmu-miR-146a-5p
- mmu-miR-146b-5p
- mmu-miR-155-5p
- mmu-miR-1901
- mmu-miR-1929-5p
- mmu-miR-1a-3p
- mmu-miR-203-5p
- mmu-miR-206-3p
- mmu-miR-34a-3p
- mmu-miR-598-3p
- mmu-miR-615-5p
- mmu-miR-7a-5p
